ammonium transmembrane transport (GO:0072488)
Homo sapiens, miEAA, GO Annotations indirect mature

microRNAs (81):
hsa-miR-6831-5p, hsa-miR-935, hsa-let-7b-5p, hsa-miR-373-5p, hsa-miR-4433a-3p, hsa-miR-4458, hsa-miR-6790-3p, hsa-miR-4426, hsa-miR-676-5p, hsa-miR-148b-3p, hsa-miR-6504-3p, hsa-miR-1297, hsa-miR-603, hsa-miR-6516-5p, hsa-miR-4647, hsa-miR-192-5p, hsa-miR-3614-5p, hsa-miR-1911-3p, hsa-miR-5580-3p, hsa-miR-1277-5p, hsa-miR-3663-5p, hsa-miR-30a-5p, hsa-miR-3927-3p, hsa-miR-371a-5p, hsa-miR-4662b,
hsa-miR-190a-3p, hsa-let-7e-5p, hsa-miR-4643, hsa-miR-383-5p, hsa-miR-6807-5p, hsa-miR-4768-3p, hsa-miR-616-5p, hsa-miR-362-3p, hsa-miR-4465, hsa-let-7g-5p, hsa-miR-215-5p, hsa-miR-466, hsa-miR-26a-5p, hsa-miR-3941, hsa-miR-26b-5p, hsa-miR-4789-3p, hsa-miR-329-3p, hsa-miR-4733-3p, hsa-miR-5699-3p, hsa-miR-371b-5p, hsa-miR-6131, hsa-let-7i-5p, hsa-miR-372-5p, hsa-miR-6740-3p, hsa-miR-4719,
hsa-miR-6830-5p, hsa-miR-6748-3p, hsa-miR-320a-3p, hsa-miR-9-5p, hsa-miR-4786-3p, hsa-miR-7843-3p, hsa-miR-98-5p, hsa-miR-4421, hsa-miR-5011-5p, hsa-miR-6843-3p, hsa-miR-4451, hsa-let-7d-5p, hsa-miR-4789-5p, hsa-miR-6848-3p, hsa-miR-6499-3p, hsa-miR-6500-3p, hsa-miR-6821-3p, hsa-miR-6513-3p, hsa-miR-455-3p, hsa-miR-16-5p, hsa-miR-377-5p, hsa-let-7f-5p, hsa-miR-6086, hsa-let-7a-5p, hsa-miR-8485,
hsa-miR-127-5p, hsa-miR-5197-5p, hsa-miR-4500, hsa-miR-665, hsa-let-7c-5p, hsa-miR-6840-3p
